# Cardiomyopathy, Familial Hypertrophic, 1 (disorder)

Organism: Homo sapiens
Source: DisGeNET, all sources
Class: Disease or Syndrome

Score 0.3 or more (4):
- MYH7 (myosin heavy chain 7)
- CAV3 (caveolin 3)
- MYLK2 (myosin light chain kinase 2)
- MYH6 (myosin heavy chain 6)

Score 0.1 to 0.3 (5):
CACNA1C, MYBPC3, MYL3, TNNT2, CALR3

UMLS: C3495498
